Organism: Candida parapsilosis CDC317
Source: Gene Ontology annotations
Aspect: biological process
Evidence codes: IEA electronic annotation

Genes annotated directly: acts upstream of or within, IEA (5):
ADA2, HOG1, PTC1, PTC2, RCK2

Further genes annotated to more specific terms (3):
- FLC2 (flavin adenine dinucleotide transporter)
- OLE1 (stearoyl-CoA 9-desaturase)
- CBK1 (serine/threonine protein kinase)

GO term: cellular response to osmotic stress
Any process that results in a change in state or activity of a cell (in terms of movement, secretion, enzyme production, gene expression, etc.) as a result of a stimulus indicating an increase or decrease in the concentration of solutes outside the organism or cell.
Identifier: GO:0071470
Synonyms: cellular osmotic response; cellular osmotic stress response
Parent terms: is a response to osmotic stress; is a cellular response to chemical stress; is a cellular response to abiotic stimulus
Child terms with annotated genes: cellular response to salt stress (2); cellular hyperosmotic response (1)
